nicotinate riboside kinase activity
Gallus gallus, Gene Ontology annotations

Catalysis of the reaction: N-ribosylnicotinate + ATP = ADP + 2 H+ + nicotinate mononucleotide.

Identifier: GO:0061769
Synonyms: nicotinic acid riboside kinase activity; ribosylnicotinate kinase activity; ribosylnicotinic acid kinase activity
Parent terms: is a kinase activity; is a phosphotransferase activity, alcohol group as acceptor
Aspect: molecular function
Evidence codes: IBA biological aspect of ancestor; IEA electronic annotation

Genes annotated directly (2):
- NMRK1 (nicotinamide riboside kinase 1): enables, IBA
- NMRK2 (nicotinamide riboside kinase 2): enables, IEA; IBA
